Retinal Disorders Superpanel (part 1 of 2)
Homo sapiens, PanelApp Australia gene panels (green: diagnostic grade; amber: borderline; red: low evidence)

Parent terms: is a Ophthalmological disorders

Genes on the panel (456):
- ABCA4: green, (biallelic; Cone-rod dystrophy 3, 604116) PMID:30679166; (biallelic; Retinitis pigmentosa 19, 601718; Fundus flavimaculatus, 248200) PMID:9054934 PMID:30480703; (biallelic; Macular Degeneration (Dominant); Stargardt disease 1, 248200) PMID:9054934 PMID:30480703
- ABCC6: green, (biallelic; Pseudoxanthoma elasticum, MIM#264800)
- ABHD12: green, (biallelic; nonsyndromic retinitis pigmentosa; Polyneuropathy, hearing loss, ataxia, retinitis pigmentosa, and cataract, 614857) PMID:24697911; (biallelic; Polyneuropathy, hearing loss, ataxia, retinitis pigmentosa, and cataract, MIM# 612674) PMID:20797687 PMID:24697911; (biallelic; Polyneuropathy, hearing loss, ataxia, retinitis pigmentosa, and cataract, 614857; Usher syndrome type 3) PMID:20797687 PMID:24697911
- ACBD5: green, (biallelic; Retinal dystrophy with leukodystrophy (MIM#618863)) PMID:23105016 PMID:27799409
- ACO2: green, (both monoallelic and biallelic (but biallelic mutations cause a more severe disease form); Optic atrophy 9, MIM# 616289; Infantile cerebellar-retinal degeneration, MIM# 614559) PMID:25351951 PMID:22405087; (biallelic; Infantile cerebellar-retinal degeneration, MIM#614559) PMID:22405087 PMID:25351951
- ACTG1: amber, (monoallelic; Retinitis pigmentosa MONDO:0019200, ACTG1-related)
- ADAM9: green, (biallelic; Cone-rod dystrophy 9, 612775) PMID:30679166
- ADAMTS18: green, (biallelic; microcornea-myopic chorioretinal atrophy (MONDO:0014195))
- ADGRA3: red, (biallelic; Retinitis pigmentosa, MONDO:0019200, ADGRA3-related) PMID:23105016
- ADGRV1 (adhesion G protein-coupled receptor V1): green, (biallelic; Usher syndrome,  type 2C, MIM# 605472) PMID:22147658 PMID:25572244
- ADIPOR1: amber, (both monoallelic and biallelic; syndromic retinitis pigmentosa; non-syndromic autosomal dominant retinitis pigmentosa) PMID:26662040 PMID:25736573; (both monoallelic and biallelic; syndromic retinitis pigmentosa; non-syndromic autosomal dominant retinitis pigmentosa) PMID:27655171 PMID:26662040
- AFG3L2: green, (monoallelic; Optic atrophy 12, MIM#	618977) PMID:29181157 PMID:26539208 | red, (both monoallelic and biallelic; Spastic ataxia 5, autosomal recessive (MIM#614487); Spinocerebellar ataxia 28 (MIM#610246)) PMID:29181157 PMID:26539208
- AGBL5: green, (biallelic; Retinitis pigmentosa 75 617023)
- AGPAT3 (1-acylglycerol-3-phosphate O-acyltransferase 3): amber, (biallelic; Neurodevelopmental disorder (MONDO#0700092), AGPAT3-related) PMID:37821758
- AHI1: green, (biallelic; nonsyndromic retinitis pigmentosa; Joubert syndrome 17) PMID:28442542; (biallelic; Joubert syndrome 3, MIM# 608629) PMID:15322546 PMID:15467982
- AHR: amber, (biallelic; ?Retinitis pigmentosa 85) PMID:29726989
- AIPL1: green, (both monoallelic and biallelic; Leber congenital amaurosis 4, 604393; Cone-rod dystrophy, 604393) PMID:30679166; (biallelic; AIPL1-related retinopathy (MONDO:0100438))
- AIRE: green, (both monoallelic and biallelic; Autoimmune polyendocrinopathy syndrome , type I, with or without reversible metaphyseal dysplasia, MIM#	240300) PMID:27606815
- ALMS1: green, (biallelic; Alstrom syndrome); (biallelic; Alstrom syndrome, MIM# 203800)
- ALPK1 (alpha kinase 1): green, (monoallelic; Retinal dystrophy, optic nerve edema, splenomegaly, anhidrosis, and migraine headache (ROSAH) syndrome, MIM#614979) PMID:30967659 PMID:31939038
- AMACR: green, (biallelic; Alpha-methylacyl-CoA racemase deficiency, MIM#	614307) PMID:21686617 PMID:20821052
- ANTXR1: green, (biallelic; GAPO syndrome, MIM# 230740) PMID:23602711 PMID:25045128
- AP3B2: green, (biallelic; Early-onset epileptic encephalopathy with optic atrophy, MIM#617276) PMID:27889060
- AP5B1 (adaptor related protein complex 5 subunit beta 1): green, (biallelic; Hereditary macular dystrophy MONDO:0020242, AP-5 complex-related) PMID:40081374 PMID:41830174
- AP5M1: green, (biallelic; Hereditary macular dystrophy MONDO:0020242, AP-5 complex-related) PMID:40081374
- AP5Z1: green, (biallelic; Hereditary macular dystrophy MONDO:0020242) PMID:40081374
- ARHGEF18: green, (biallelic; Retinitis pigmentosa 78 617433)
- ARL13B: green, (biallelic; Joubert syndrome 8 MIM#612291) PMID:18674751 PMID:30573647
- ARL2BP: green, (biallelic; Retinitis pigmentosa 82 with or without situs inversus, MIM#	615434) PMID:23849777 PMID:31425546; (biallelic; Retinitis pigmentosa with or without situs inversus, 615434)
- ARL3: green, (biallelic; Joubert syndrome 35 MIM#618161) PMID:30269812 PMID:16565502 | amber, (both monoallelic and biallelic; Retinitis pigmentosa 83; Joubert syndrome 35) PMID:26936825 PMID:16565502
- ARL6: green, (biallelic; Bardet-Biedl syndrome 3, MIM# 600151) PMID:15258860 PMID:32361989 | amber, (biallelic; Retinitis pigmentosa 55, 613575; Bardet-Biedl syndrome 3, 209900)
- ARMC9 (armadillo repeat containing 9): amber, (biallelic; Joubert syndrome 30 MIM#617622) PMID:28625504
- ARSG: green, (biallelic; Usher syndrome, type IV, 618144) PMID:29300381 PMID:20679209
- ATAD3A: green, (monoallelic; Harel-Yoon syndrome, MIM#617183) PMID:27640307 PMID:28652416
- ATF6: green, (biallelic; Achromatopsia 7 MIM#616517) PMID:26063662 PMID:26029869
- ATG7: green, (biallelic; Spinocerebellar ataxia, SCAR31, MIM#619422) PMID:34161705
- ATOH7: green, (biallelic; Persistent hyperplastic primary vitreous, autosomal recessive, MIM# 221900; microphthalmia) PMID:22068589 PMID:22645276
- ATRAID: red, (biallelic; ATRAID-related retinitis pigmentosa, MONDO:0019200) PMID:42417592
- AUH: amber, (biallelic; 3-methylglutaconic aciduria, type I, MIM# 250950) PMID:20855850 PMID:30143805
- BAIAP3: red, (biallelic; Retinitis pigmentosa MONDO:0019200, BAIAP3-related)
- BBIP1: green, (biallelic; Bardet-Biedl syndrome 18, MIM#615995) PMID:24026985 PMID:32055034
- BBS1: green, (biallelic; Retinitis pigmentosa); (biallelic; Bardet-Biedl syndrome 1, MIM# 209900) PMID:20177705
- BBS10 (Bardet-Biedl syndrome 10): green, (biallelic; Bardet-Biedl syndrome 10, MIM# 615987) PMID:16582908 PMID:19252258
- BBS12: green, (biallelic; Bardet-Biedl syndrome 12, MIM# 615989) PMID:19797195 PMID:29633607
- BBS2: green, (biallelic; Bardet-Biedl syndrome 2, MIM# 615981) PMID:11567139 PMID:16823392; (biallelic; Bardet-Biedl syndrome 2; Retinitis pigmentosa 74)
- BBS4: green, (biallelic; Bardet-Biedl syndrome 4, MIM#615982; MONDO:0014433) PMID:12016587 PMID:11381270
- BBS5: green, (biallelic; Bardet-Biedl syndrome 5, MIM#615983; MONDO:0014434) PMID:19252258 PMID:15137946
- BBS7: green, (biallelic; Bardet-Biedl syndrome 7, MIM# 615984; MONDO:0014435) PMID:12567324 PMID:21937992
- BBS9: green, (biallelic; Bardet-Biedl syndrome 9, MIM#615986; MONDO:0014437) PMID:16380913 PMID:22353939
- BEST1: green, (monoallelic; Vitreoretinochoroidopathy, MIM# 193220); (both monoallelic and biallelic; Best macular dystrophy, 153700; Vitelliform macular dystrophy, adult-onset, 608161); (both monoallelic and biallelic; Microcornea, rod-cone dystrophy, cataract, and posterior staphyloma, 1; Maculopathy, bull's-eye)
- BLOC1S1: green, (biallelic; Neurodevelopmental disorder (MONDO:0700092), BLOC1S1-related) PMID:33875846 PMID:41887224
- BORCS5: green, (biallelic; Neurodegeneration, infantile-onset, with optic atrophy and structural brain abnormalities 2, MIM# 621704) PMID:40385417 PMID:42012897
- BORCS8: green, (biallelic; Neurodegeneration, infantile-onset, with optic atrophy and brain abnormalities, MIM# 620987) PMID:38128568
- C19orf12 (chromosome 19 open reading frame 12): green, (both monoallelic and biallelic; ?Spastic paraplegia 43, autosomal recessive	61504; Neurodegeneration with brain iron accumulation 4 614298) PMID:21981780
- C19orf44: green, (biallelic; Late onset retinal dystrophy, MONDO:0019118) PMID:40079362
- C1QTNF5: green, (monoallelic; Retinal degeneration, late-onset, autosomal dominant MIM#605670) PMID:33949280 PMID:12944416; (monoallelic; Retinal degeneration, late-onset, autosomal dominant, 605670; Retinitis pigmentosa)
- CA4: red, (monoallelic; Retinitis pigmentosa 17, 600852) PMID:15563508 PMID:15090652
- CABP4: green, (biallelic; Night blindness, congenital stationary (incomplete), 2B, autosomal recessive, 610427) PMID:16960802 PMID:19074807
- CACNA1F: green, (x-linked; X-linked retinitis pigmentosa) PMID:26075273 PMID:25999675; (x-linked; Cone-rod dystropy, X-linked, 3, 300476) PMID:30679166; (x-linked; Cone-rod dystropy, X-linked, 3, 300476; Aland Island eye disease, 300600)
- CACNA2D4: green, (biallelic; Retinal cone dystrophy 4, 610478) PMID:30679166; (biallelic; Retinal cone dystrophy 4, 610478; Congenital Stationary Night Blindness)
- CAPN5: green, (monoallelic; Vitreoretinopathy, neovascular inflammatory, MIM# 193235) PMID:23055945 PMID:32274441
- CC2D2A: green, (biallelic; COACH syndrome, MIM#216360; Joubert syndrome 9, MIM#612285) PMID:22241855 PMID:27081510
- CCDC88A: amber, (biallelic; PEHO syndrome-like, MIM#617507) PMID:26917597 PMID:30392057
- CCT2: red, (biallelic; Leber's congenital amaurosis) PMID:27645772 PMID:29450543
- CDH23: green, (biallelic; Usher syndrome, type 1D 601067; Usher syndrome, type 1D/F digenic 601067) PMID:11138009 PMID:25468891
- CDH3: green, (biallelic; Ectodermal dysplasia, ectrodactyly, and macular dystrophy, 225280; Hypotrichosis, congenital, with juvenile macular dystrophy, 601553)
- CDHR1: green, (biallelic; Genetic macular dystrophy MONDO:0020242) PMID:32681094 PMID:31387115; (biallelic; Cone-rod dystrophy 15, 613660) PMID:30679166; (biallelic; Achromatopsia, Cone, and Cone-rod Dystrophy; Cone-Rod Dystrophy, Recessive)
- CDK9: green, (biallelic; multiple congenital anomalies/dysmorphic syndrome-variable intellectual disability syndrome MONDO:0015160; CHARGE-like syndrome with retinal dystrophy) PMID:40954203 PMID:33640901
- CEP162: amber, (biallelic; Retinitis pigmentosa MONDO:0019200, CEP162-related) PMID:36862503
- CEP164: green, (biallelic; Bardet-Biedl syndrome) PMID:34132027 PMID:34013113; (biallelic)
- CEP19: red, (biallelic; Bardet Biedl syndrome) PMID:29127258 PMID:24268657
- CEP250: green, (biallelic; Usher-like disease; Cone-rod dystrophy and hearing loss 2, 618358) PMID:24780881 PMID:29718797
- CEP290: green, (biallelic; Bardet-Biedl syndrome 14, MIM# 615991) PMID:18327255 PMID:20690115; (biallelic; Meckel syndrome 4, 611134; Senior-Loken syndrome 6, 610189); (biallelic; Senior-Loken syndrome 6, 610189; Meckel syndrome 4, 611134)
- CEP76 (centrosomal protein 76): green, (biallelic; complex neurodevelopmental disorder MONDO:0100038; Joubert syndrome)
- CEP78: green, (biallelic; Cone-Rod Dystrophy and Hearing Loss, 617236) PMID:28005958 PMID:27588451
- CEP83: green, (biallelic; Nephronophthisis 18, MIM# 615862; MONDO:0014374) PMID:24882706 PMID:33938610
- CERKL: green, (biallelic; Retinitis pigmentosa 26, MIM# 608380) PMID:14681825 PMID:24043777; (biallelic; Cone-rod dystrophy) PMID:30679166; (biallelic; Retinitis pigmentosa 26, 608380)
- CFAP20: green, (biallelic; Retinitis pigmentosa 107, MIM# 621587)
- CFAP410: green, (biallelic; Retinal dystrophy with macular staphyloma, 617547) PMID:30679166 PMID:26294103
- CFAP418: green, (biallelic; Cone-rod dystrophy 16, 614500; Retinitis pigmentosa 64, 614500) PMID:30679166; (biallelic; Achromatopsia, Cone, and Cone-rod Dystrophy; Retinitis pigmentosa 64, 614500) | amber, (biallelic; Bardet-Biedl syndrome 21, MIM#617406) PMID:27008867 PMID:26854863
- CFH: green, (monoallelic; Basal laminar drusen, 126700) PMID:27572114 PMID:25814826
- CHM: green, (x-linked; Choroideremia (degeneration of the choriocapillaris, the retinal pigment epithelium, and the photoreceptor of the eye)); (x-linked; Retinitis pigmentosa; Choroideremia (degeneration of the choriocapillaris, the retinal pigment epithelium, and the photoreceptor of the eye))
- CIB2: red, (biallelic; Usher syndrome, type IJ, 614869) PMID:23023331 PMID:23023331
- CISD2: green, (biallelic; Wolfram syndrome 2, MIM#604928) PMID:19451219 PMID:25056293
- CLCC1: amber, (biallelic; Retinitis pigmentosa 32, MIM# 609913) PMID:30157172
- CLCN2: green, (biallelic; Leukoencephalopathy with ataxia MIM#	615651) PMID:36964785
- CLEC3B (C-type lectin domain family 3 member B): green, (monoallelic; Macular dystrophy, retinal, 4, OMIM #619977)
- CLN3: green, (biallelic; Retinitis pigmentosa 101, MIM# 621548) PMID:32441891 PMID:30446867; (biallelic; Juvenile neuronal ceroid lipofuscinosis; Retinitis pigmentosa)
- CLN5: green, (biallelic; Ceroid lipofuscinosis, neuronal, 5 OMIM #256731)
- CLN6: green, (biallelic; Ceroid lipofuscinosis, neuronal, 6 OMIM #601780)
- CLN8: green, (biallelic; Ceroid lipofuscinosis, neuronal, 8 OMIM #600143)
- CLRN1: green, (biallelic; Usher syndrome, type 3A, 276902; Retinitis pigmentosa 61, 614180) PMID:11524702 PMID:24596593; (biallelic; Retinitis pigmentosa 61, 614180)
- CNGA1: green, (biallelic; Retinitis pigmentosa 49, 613756) PMID:33633220 PMID:32705276
- CNGA3: green, (biallelic; Achromatopsia 2 MIM#216900) PMID:9662398 PMID:11536077; (biallelic; Achromatopsia 2MIM#216900) PMID:30679166
- CNGB1 (cyclic nucleotide gated channel subunit beta 1): green, (biallelic; Retinitis pigmentosa 45, MIM#613767) PMID:11379879 PMID:15557452
- CNGB3: green, (biallelic; Achromatopsia 3 MIM#262300) PMID:17265047; (biallelic; Achromatopsia-3, 262300) PMID:30679166; (biallelic; Macular degeneration, juvenile, 248200 -3; Achromatopsia-3, 262300)
- CNNM4: green, (biallelic; Jalili syndrome MIM#217080) PMID:30705057
- COL11A1: green, (both monoallelic and biallelic; Stickler syndrome, type II, MIM# 604841, MONDO:0011493) PMID:32578940; (monoallelic; Stickler syndrome, type II, MIM#604841)
- COL11A2 (collagen type XI alpha 2 chain): green, (monoallelic; Stickler syndrome type 3) PMID:25240749 PMID:22796475
- COL18A1: green, (biallelic; Knobloch syndrome, type 1, MIM# 267750) PMID:27259167 PMID:25456301
- COL2A1: green, (monoallelic; Stickler syndrome, type I); (monoallelic; Stickler syndrome, type I, MIM# 108300)
- COL9A1: green, (biallelic; Stickler syndrome, type IV, MIM# 614134) PMID:16909383 PMID:21421862
- COL9A2: green, (biallelic; Stickler syndrome, type V, MIM# 614284) PMID:21671392 PMID:31090205
- COL9A3: green, (both monoallelic and biallelic; Stickler syndrome, type VI, MIM# 620022; Deafness, AD) PMID:31090205 PMID:30450842 | amber, (monoallelic; Peripheral vitreoretinal degeneration and retinal detachment, AD) PMID:33633367
- COQ8B: green, (biallelic; Retinitis pigmentosa MONDO:0019200) PMID:39226897 PMID:25967120
- CRB1: green, (both monoallelic and biallelic; Leber congenital amaurosis 8 MIM#613835; Pigmented paravenous chorioretinal atrophy MIM#172870) PMID:42376998 PMID:41626423; (biallelic; Pigmented paravenous chorioretinal atrophy, 172870; Leber congenital amaurosis 8, 613835)
- CRB2 (crumbs cell polarity complex component 2): amber, (biallelic; Retinitis pigmentosa) PMID:30593785 PMID:31438467
- CREB3 (cAMP responsive element binding protein 3): amber, (biallelic; Retinal degeneration, MONDO:0004580, CREB3-related)
- CRX: green, (monoallelic; Cone-rod retinal dystrophy-2, 120970) PMID:30679166; (monoallelic; Cone-rod retinal dystrophy-2, 120970; Leber congenital amaurosis 7, 613829)
- CSPP1: green, (biallelic; Genetic Retinal Degeneration Conditions; Joubert syndrome 21)
- CTC1: green, (biallelic; Cerebroretinal microangiopathy with calcifications and cysts MIM#612199) PMID:22267198
- CTNNA1: green, (monoallelic; Macular dystrophy, butterfly-shaped pigmentary, 2, MIM#608970); (monoallelic; Familial exudative vitreoretinopathy) PMID:33497368
- CTNNB1: green, (monoallelic; Neurodevelopmental disorder with spastic diplegia and visual defects, MIM# 615075) PMID:33350591; (monoallelic; Exudative vitreoretinopathy 7, MIM# 617572; Neurodevelopmental disorder with spastic diplegia and visual defects, MIM# 615075) PMID:28575650 PMID:33350591
- CTSD: green, (biallelic; Ceroid lipofuscinosis, neuronal, 10, OMIM #610127)
- CTSF: green, (biallelic; Ceroid lipofuscinosis, neuronal, 13, Kufs type OMIM #615362)
- CWC27 (CWC27 spliceosome associated cyclophilin): green, (biallelic; Retinitis pigmentosa with or without skeletal anomalies, 250410)
- CYP2U1: green, (biallelic; Spastic paraplegia 56, autosomal recessive, OMIM:615030) PMID:23176821 PMID:26914923
- CYP4V2: green, (biallelic; Retinitis pigmentosa; Bietti crystalline corneoretinal dystrophy, 210370)
- DDX41: green, (biallelic; Inherited retinal dystrophy, MONDO:0019118, DDX41-related) PMID:41646732
- DHDDS: green, (biallelic; Congenital disorder of glycosylation, type 1bb, MIM# 621567) PMID:27343064 PMID:21295283
- DHX38: amber, (biallelic; Retinitis pigmentosa 84, MIM#618220) PMID:24737827 PMID:30208423
- DNAJC17: amber, (biallelic; Inborn error of immunity, MONDO:0003778, DNAJC17-related)
- DNAJC30: green, (biallelic; Leber Hereditary Optic Neuropathy, MIM#619382) PMID:33465056
- DNM1L: green, (monoallelic; Optic atrophy 5 (MIM#610708)) PMID:28969390 PMID:30850373
- DRAM2: green, (biallelic; Cone-rod dystrophy 21, MIM#616502)
- DSCAM: green, (biallelic; Neurodevelopmental disorder (MONDO:0700092), DSCAM-related) PMID:42063257 PMID:28600779
- DTHD1: red, (biallelic; Leber congenital amaurosis with muscle dystrophy) PMID:23105016
- DYNC2H1: green, (biallelic; non-syndromic retinitis pigmentosa)
- DYNC2I2: red, (biallelic; Retinitis pigmentosa) PMID:33124039
- EFEMP1: green, (monoallelic; Doyne honeycomb retinal dystrophy MONDO:0007471) PMID:11384588 PMID:11389162
- EGFLAM: amber, (biallelic; Congenital stationary night blindness MONDO:0016293, EGFLAM-related) PMID:41343198 PMID:18641643
- ELOVL4 (ELOVL fatty acid elongase 4): green, (monoallelic; Macular dystrophy, autosomal dominant, chromosome 6-linked, 600110; Stargardt disease 3, 600110) | red, (monoallelic; Macular dystrophy, autosomal dominant, chromosome 6-linked, 600110; Stargardt disease 3, 600110)
- EMC1: amber, (biallelic; ?Retinitis pigmentosa; Cerebellar atrophy, visual impairment, and psychomotor retardation) PMID:29271071 PMID:23105016
- ERCC6: green, (biallelic; Cockayne syndrome, type B MIM#133540) PMID:26204423
- ERCC8: green, (biallelic; Cockayne syndrome, type A MIM#216400) PMID:26204423
- ESPN: red, (biallelic; Usher syndrome, type 1M, MIM#618632) PMID:29572253
- EXOSC2: amber, (biallelic; Short stature, hearing loss, retinitis pigmentosa, and distinctive facies, MIM# 617763) PMID:26843489 PMID:31628467
- EYS (EGF-like photoreceptor maintenance factor): green, (biallelic; Retinitis pigmentosa 25, 602772)
- FAM161A: green, (biallelic; Retinitis pigmentosa 28, 606068; Retinitis pigmentosa 28 MONDO:0011630) PMID:20705278 PMID:20705279
- FDXR: green, (biallelic; Auditory neuropathy and optic atrophy, MIM#617717) PMID:30250212 PMID:28965846
- FLVCR1: green, (biallelic; Ataxia, posterior column, with retinitis pigmentosa, 609033); (biallelic; neurodevelopmental disorder MONDO:0700092, FLVCR1-related) PMID:39306721
- FSCN2: red, (monoallelic; Retinitis pigmentosa 30 MIM#607921; Macular degeneration) PMID:16043865 PMID:18450588; (monoallelic; Retinitis pigmentosa 30 MIM#607921; Macular degeneration) PMID:11527955 PMID:16043865
- FSD1L: green, (biallelic; Retinitis pigmentosa 109, MIM# 621656) PMID:41720098
- FZD4 (frizzled class receptor 4): green, (monoallelic; Exudative vitreoretinopathy 1, MIM# 133780) PMID:21097938 PMID:33302760
- GDF6: amber, (biallelic; Leber congenital amaurosis 17 MIM#615360) PMID:23307924
- GNAT1 (G protein subunit alpha transducin 1): green, (both monoallelic and biallelic; Night blindness, congenital stationary, autosomal dominant 3, 610444)
- GNAT2: green, (biallelic; Achromatopsia 4 MIM#613856) PMID:32203983 PMID:17251445
- GNB3: green, (biallelic; Night blindness, congenital stationary, type 1H, MIM# 617024) PMID:27063057 PMID:17065478
- GNPTG: green, (biallelic; Mucolipidosis III gamma; Genetic Retinal Degeneration Conditions)
- GPATCH11: green, (biallelic; Neurodevelopmental disorder, MONDO:0700092, GPATCH11-related; Leber congenital amaurosis and developmental delay) PMID:39572588
- GPR179: green, (biallelic; Night blindness, congenital stationary (complete), 1E, autosomal recessive, 614565) PMID:22325361
- GRK1: green, (biallelic; Oguchi disease-2, 613411) PMID:17070587 PMID:33252155
- GRM6: green, (biallelic; Night blindness, congenital stationary (complete), 1B, autosomal recessive, 257270) PMID:22008250
- GRN: green, (biallelic; Ceroid lipofuscinosis, neuronal, 11, OMIM #614706) PMID:31855245 PMID:28404863
- GUCA1A: green, (monoallelic; Cone dystrophy-3, MIM# 602093; Cone-rod dystrophy 14, MIM# 602093) PMID:30679166 PMID:9425234
- GUCA1B: amber, (monoallelic; Retinitis pigmentosa 48, MIM#613827) PMID:15452722 PMID:26161267
- GUCY2D: green, (both monoallelic and biallelic; Cone-rod dystrophy 6 MIM#601777) PMID:30679166; (both monoallelic and biallelic; Achromatopsia, Cone, and Cone-rod Dystrophy; Cone-rod dystrophy 6 (AD))
- GZF1: green, (biallelic; Joint laxity, short stature, and myopia, MIM# 617662) PMID:33009817 PMID:28475863
- HACE1: amber, (biallelic; Spastic paraplegia and psychomotor retardation with or without seizures MIM#616756) PMID:26424145
- HARS1: red, (biallelic; Usher syndrome type 3B)
- HBS1L: amber, (biallelic; Retinal disorder MONDO:0005283) PMID:38966981 PMID:24288412
- HCCS: green, (other; Linear skin defects with multiple congenital anomalies 1, MIM#	309801)
- HGSNAT: green, (biallelic; Retinitis pigmentosa 73)
- HIKESHI: green, (biallelic; Leukodystrophy, hypomyelinating, 13, MIM#	616881) PMID:34111619 PMID:26545878
- HK1: green, (monoallelic; Retinitis pigmentosa 79, MIM#  617460) PMID:25316723 PMID:25190649
- HKDC1 (hexokinase domain containing 1): red, (biallelic; Retinitis pigmentosa 92, MIM#	619614) PMID:30085091
- HMCN1: red, (monoallelic; Macular Degeneration)
- HMX1: green, (biallelic; Oculoauricular syndrome, MIM#612109) PMID:18423520 PMID:25574057
- IDH3A: green, (biallelic; Retinitis pigmentosa, MIM#619007; Leber congenital amaurosis) PMID:31012789 PMID:30478029
- IDH3B: green, (biallelic; Retinitis pigmentosa 46, 612572)
- IDH3G: green, (x-linked; Retinitis pigmentosa 99, MIM# 301148) PMID:40119724
- IFT140 (intraflagellar transport 140): green, (biallelic; Retinitis pigmentosa 80); (biallelic; Retinitis pigmentosa 80, MIM# 617781) PMID:26216056 PMID:26968735
- IFT172: green, (biallelic; Bardet-Biedl syndrome 20, MIM# 619471) PMID:30761183 PMID:26763875; (biallelic; Retinitis pigmentosa 71, MIM#616394) PMID:25168386 PMID:29659833
- IFT27: green, (biallelic; Bardet-Biedl syndrome 19, MIM#615996) PMID:24488770 PMID:30761183
- IFT38: amber, (biallelic; Leber congenital amaurosis, MONDO:0018998, CLUAP1-related; Ciliopathy, MONDO:0005308, CLUAP1-related) PMID:34209753 PMID:28679688
- IFT54: green, (biallelic; Senior-Loken syndrome 9, MIM# 616629; MONDO:0014712) PMID:26487268 PMID:18364699
- IFT57: amber, (biallelic; Bardet-Bield syndrome; ciliopathy - MONDO:0005308)
- IFT74: green, (biallelic; Bardet-Biedl syndrome 20, MIM# 617119) PMID:27486776 PMID:32144365
- IFT81: amber, (biallelic; Short-rib thoracic dysplasia 19 with or without polydactyly, MIM# 617895) PMID:28460050 PMID:26275418
- IKBKG: green, (other; Incontinentia pigmenti, MIM#	308300)
- IMPDH1: green, (monoallelic; Retinitis pigmentosa 10, 180105; Leber Congenital Amaurosis) PMID:16384941
- IMPG1: green, (both monoallelic and biallelic; Macular dystrophy, vitelliform, 4, OMIM:616151; Retinitis pigmentosa, MONDO:0019200) PMID:23993198 PMID:28644393 | amber, (biallelic; Retinitis pigmentosa, MONDO:0019200; Retinitis pigmentosa 91, MIM#	153870) PMID:32817297
- IMPG2: green, (both monoallelic and biallelic; Retinitis pigmentosa 56, 613581; Maculopathy,  IMPG2 - related) PMID:32242237; (both monoallelic and biallelic; Retinitis  pigmentosa 56; Maculopathy,  IMPG2 - related)
- INPP5E (inositol polyphosphate-5-phosphatase E): green, (biallelic)
- INTS11: green, (biallelic; Neurodevelopmental disorder with motor and language delay, ocular defects, and brain abnormalities, MIM# 620428) PMID:37054711
- INVS: amber, (biallelic; Nephronophthisis 2, infantile, MIM#602088) PMID:16522655
- IQCB1: green, (biallelic; Leber congenital amaurosis; Senior-Loken syndrome 5, MIM# 609254) PMID:15723066 PMID:21220633
- IRX5: amber, (monoallelic; cone dystrophy, MONDO:0000455) PMID:33891002 PMID:28041643
- IRX6: amber, (monoallelic; cone dystrophy, MONDO:0000455) PMID:33891002
- ITM2B: red, (monoallelic; ?Retinal dystrophy with inner retinal dysfunction and ganglion cell abnormalities MIM#616079) PMID:24026677
- JAG1: green, (unknown) | amber, (monoallelic; Familial exudative vitreoretinopathy) PMID:31273345
- KATNA1: amber, (monoallelic; Macular dystrophy, non-syndromic MONDO:0020242) PMID:42466416
- KCNJ13: green, (biallelic; Leber congenital amaurosis 16 MIM#614186) PMID:25921210 PMID:21763485 | amber, (both monoallelic and biallelic; Snowflake vitreoretinal degeneration, MIM# 193230) PMID:18179896 PMID:23255580
- KCNV2: green, (biallelic; Retinal cone dystrophy 3B MIM#610356) PMID:30679166 PMID:16909397
- KIAA1549: green, (biallelic; retinitis pigmentosa 86 MONDO:0032834)
- KIF11 (kinesin family member 11): green, (monoallelic; Microcephaly with or without chorioretinopathy, lymphoedema, or mental retardation, MIM# 152950; MONDO:0007918) PMID:22284827 PMID:25115524; (monoallelic; Microcephaly with or without chorioretinopathy, lymphedema, or mental retardation, MIM# 152950) PMID:22284827
- KIF5A: green, (monoallelic; myoclonus, intractable, neonatal MONDO:0014979; Leber hereditary optic neuropathy MONDO:0010788) PMID:35921593 PMID:27463701
- KIZ: green, (biallelic; Retinitis pigmentosa 69, MIM# 615780) PMID:24680887 PMID:31556760
- KLC2: green, (biallelic; Spastic paraplegia, optic atrophy, and neuropathy MIM#609541) PMID:26385635
- KLHL7: green, (monoallelic; Retinitis pigmentosa 42, 612943)
- LAMA1: green, (biallelic; Poretti-Boltshauser syndrome, MIM# 615960)
- LCA5: green, (biallelic; Leber congenital amaurosis 5, 604537)
- LETM1: green, (biallelic; Childhood-onset neurodegeneration with multisystem involvement due to mitochondrial dysfunction (CONDMIM), MIM#620089) PMID:36055214
- LOXL3: green, (biallelic; Stickler syndrome, MONDO:0019354, LOXL3-related) PMID:30362103 PMID:25663169
- LRAT: green, (biallelic; Leber Congenital Amaurosis; Leber congenital  amaurosis 14)
- LRIT3: green, (biallelic; Night blindness, congenital stationary (complete), 1F, autosomal recessive, 615058) PMID:23246293 PMID:24598786
- LRP2: green, (biallelic; Donnai-Barrow syndrome MIM#222448) PMID:17632512
- LRP5: green, (both monoallelic and biallelic; Exudative vitreoretinopathy 4); (both monoallelic and biallelic; Exudative vitreoretinopathy 4, MIM# 601813)
- LRP6 (LDL receptor related protein 6): amber, (monoallelic; Exudative vitreoretinopathy 8, MIM#	621268) PMID:34896607
- LRRC32: amber, (biallelic; Cleft palate, proliferative retinopathy, and developmental delay (CPPRDD) syndrome, MIM# 619074) PMID:30976112 PMID:41041957
- LZTFL1 (leucine zipper transcription factor like 1): green, (biallelic; Bardet-Biedl syndrome 17 (MIM#615994)) PMID:22510444 PMID:23692385
- MAK: green, (biallelic; Retinitis pigmentosa 62, 614181)
- MAN2B1: green, (biallelic; Mannosidosis, alpha-, types I and II, MIM#	248500) PMID:29859105
- MAPKAPK3: red, (monoallelic; patterned macular dystrophy 3 MONDO:0014920) PMID:26744326
- MCAT: amber, (biallelic; Optic atrophy 15, MIM# 620583) PMID:33918393 PMID:31915829
- MCOLN1: green, (biallelic; Mucolipidosis IV, MIM# 252650; MONDO:0009653) PMID:17239335 PMID:25156245
- MECR: green, (biallelic; Optic atrophy 16, MIM# 620629) PMID:27817865 PMID:31137067
- MED12 (mediator complex subunit 12): green, (other; Hardikar syndrome, MIM# 301068)
- MERTK: green, (biallelic; Retinitis pigmentosa 38, MIM# 613862) PMID:11062461 PMID:17301963
- MFF: green, (biallelic; Encephalopathy due to defective mitochondrial and peroxisomal fission 2) PMID:22499341
- MFN2: green, (both monoallelic and biallelic; Charcot-Marie-Tooth disease, axonal, type 2A2A, MIM# 609260; Charcot-Marie-Tooth disease, axonal, type 2A2B, MIM# 61708, Hereditary motor and sensory neuropathy) | amber, (both monoallelic and biallelic; Charcot-Marie-Tooth disease, axonal, type 2A2A, MIM# 609260; Charcot-Marie-Tooth disease, axonal, type 2A2B, MIM# 617087) PMID:30922813 PMID:28487236
- MFRP: green, (biallelic; Posterior Microphthalmia with Retinitis Pigmentosa, Foveoschisis, and Optic Disc Drusen)
- MFSD8: green, (biallelic; Ceroid lipofuscinosis, neuronal, 7, 610951; Macular dystrophy with central cone involvement, 616170); (biallelic; Ceroid lipofuscinosis, neuronal, 7 OMIM #610951)
- MIEF1: red, (monoallelic; Optic atrophy 14 (MIM#620550)) PMID:33632269
- MIR204: green, (monoallelic; Retinal dystrophy and iris coloboma with or without cataract (MIM#616722)) PMID:26056285 PMID:37321975 | red, (monoallelic; Retinal dystrophy and iris coloboma with or without cataract (MIM#616722)) PMID:26056285 PMID:37321975
